# cardiac ventricle development

Organism: Mus musculus
Source: Gene Ontology annotations
Aspect: biological process
Evidence codes: IBA biological aspect of ancestor; IMP mutant phenotype; TAS traceable author statement

The process whose specific outcome is the progression of a cardiac ventricle over time, from its formation to the mature structure. A cardiac ventricle receives blood from a cardiac atrium and pumps it out of the heart.

Genes annotated directly (7):
- Abcg2 (ATP binding cassette subfamily G member 2 (Junior blood group)): acts upstream of or within, IMP PMID:28270772
- Fgf9 (fibroblast growth factor 9): involved in, TAS PMID:20299672
- Greb1l (growth regulation by estrogen in breast cancer-like): acts upstream of or within, IMP PMID:29100091
- Myocd (myocardin): acts upstream of or within, IMP (results in development of ventricle cardiac muscle) PMID:21357509
- Scn5a (sodium channel, voltage-gated, type V, alpha): acts upstream of or within, IMP PMID:11972032
- Tmem65 (transmembrane protein 65): involved in, IMP PMID:26403541; IBA
- Zmpste24 (zinc metallopeptidase, STE24): acts upstream of or within, IMP PMID:11923874

Further genes annotated to more specific terms (147):
- Bmp10 (bone morphogenetic protein 10)
- Col11a1 (collagen, type XI, alpha 1)
- Foxh1 (forkhead box H1)
- Hoxa13 (homeobox A13)
- Sufu (SUFU negative regulator of hedgehog signaling)
- Naglu (alpha-N-acetylglucosaminidase (Sanfilippo disease IIIB))
- Frs2 (fibroblast growth factor receptor substrate 2)
- Fgfr2 (fibroblast growth factor receptor 2)
- Ccn1 (cellular communication network factor 1)
- Stra6 (stimulated by retinoic acid gene 6)
- Myl2 (myosin, light polypeptide 2, regulatory, cardiac, slow)
- Aplnr (apelin receptor)
- Tbx20 (T-box 20)
- Sav1 (salvador family WW domain containing 1)
- Epo (erythropoietin)
- Sema3c (sema domain, immunoglobulin domain (Ig), short basic domain, secreted, (semaphorin) 3C)
- Isl1 (ISL1 transcription factor, LIM/homeodomain)
- Tnnt2 (troponin T2, cardiac)
- Cxcr4 (C-X-C motif chemokine receptor 4)
- Hey1 (hairy/enhancer-of-split related with YRPW motif 1)
- Tpm1 (tropomyosin 1, alpha)
- Sfrp2 (secreted frizzled-related protein 2)
- Prox1 (prospero homeobox 1)
- Tgfbr2 (transforming growth factor, beta receptor II)
- Mir17 (microRNA 17)
- Chd7 (chromodomain helicase DNA binding protein 7)
- Ahr (aryl-hydrocarbon receptor)
- Hes1 (hes family bHLH transcription factor 1)
- Ppp1r13l (protein phosphatase 1, regulatory subunit 13 like)
- Notch1 (notch 1)
- Lrp2 (low density lipoprotein receptor-related protein 2)
- Eva1a (eva-1 homolog A, regulator of programmed cell death)
- Lmo4 (LIM domain only 4)
- Cplane1 (ciliogenesis and planar polarity effector 1)
- Tnnc1 (troponin C, cardiac/slow skeletal)
- Med1 (mediator complex subunit 1)
- Bmpr2 (bone morphogenetic protein receptor type 2)
- Smarca4 (SWI/SNF related, matrix associated, actin dependent regulator of chromatin, subfamily a, member 4)
- Gsk3a (glycogen synthase kinase 3 alpha)
- Dll4 (delta like canonical Notch ligand 4)
- Cited2 (Cbp/p300-interacting transactivator, with Glu/Asp-rich carboxy-terminal domain, 2)
- Pkp2 (plakophilin 2)
- Heg1 (heart development protein with EGF-like domains 1)
- Npy2r (neuropeptide Y receptor Y2)
- Xirp2 (xin actin-binding repeat containing 2)
- Egln1 (egl-9 family hypoxia-inducible factor 1)
- Hif1a (hypoxia inducible factor 1, alpha subunit)
- Id2 (inhibitor of DNA binding 2)
- Vangl2 (VANGL planar cell polarity 2)
- Tgfbr3 (transforming growth factor, beta receptor III)
- Dsp (desmoplakin)
- Hand2 (heart and neural crest derivatives expressed 2)
- Robo1 (roundabout guidance receptor 1)
- Sox11 (SRY (sex determining region Y)-box 11)
- Gata3 (GATA binding protein 3)
- Slit2 (slit guidance ligand 2)
- Mir20a (microRNA 20a)
- Matr3 (matrin 3)
- Hand1 (heart and neural crest derivatives expressed 1)
- Wnt5a (WNT family member 5A)
- Nos3 (nitric oxide synthase 3, endothelial cell)
- Bmp4 (bone morphogenetic protein 4)
- Dand5 (DAN domain family member 5, BMP antagonist)
- Robo2 (roundabout guidance receptor 2)
- Nrg1 (neuregulin 1)
- Smad6 (SMAD family member 6)
- Tbx3 (T-box 3)
- Mdm2 (MDM2 proto-oncogene)
- Mir18 (microRNA 18)
- Bcl2l13 (BCL2 like 13)
- Pitx2 (paired-like homeodomain transcription factor 2)
- Ptcd2 (pentatricopeptide repeat domain 2)
- Fzd1 (frizzled class receptor 1)
- Foxf1 (forkhead box F1)
- Tgfb1 (transforming growth factor, beta 1)
- Cpe (carboxypeptidase E)
- Hey2 (hairy/enhancer-of-split related with YRPW motif 2)
- Tnni3 (troponin I, cardiac 3)
- Ptk7 (PTK7 protein tyrosine kinase 7)
- Smad7 (SMAD family member 7)
- Mir19a (microRNA 19a)
- Nkx2-5 (NK2 homeobox 5)
- Nog (noggin)
- Myh6 (myosin, heavy polypeptide 6, cardiac muscle, alpha)
- Klk1b1 (kallikrein 1-related peptidase b1)
- Dnm2 (dynamin 2)
- Mdm4 (MDM4 regulator of p53)
- Prdm1 (PR domain containing 1, with ZNF domain)
- Grhl2 (grainyhead like transcription factor 2)
- Dctn5 (dynactin 5)
- Mybpc3 (myosin binding protein C, cardiac)
- Pax8 (paired box 8)
- Ltbp1 (latent transforming growth factor beta binding protein 1)
- Jag1 (jagged 1)
- Ctnnb1 (catenin beta 1)
- Ccm2l (cerebral cavernous malformation 2-like)
- Myh7 (myosin, heavy polypeptide 7, cardiac muscle, beta)
- Adamts19 (ADAM metallopeptidase with thrombospondin type 1 motif 19)
- Heyl (hairy/enhancer-of-split related with YRPW motif-like)
- Foxc2 (forkhead box C2)
- Epor (erythropoietin receptor)
- Ednra (endothelin receptor type A)
- Fkbp1a (FK506 binding protein 1a)
- Sall4 (spalt like transcription factor 4)
- Luzp1 (leucine zipper protein 1)
- Sall1 (spalt like transcription factor 1)
- Nprl3 (nitrogen permease regulator-like 3)
- Slit3 (slit guidance ligand 3)
- Pou4f1 (POU domain, class 4, transcription factor 1)
- Gja5 (gap junction protein, alpha 5)
- Pcdha9 (protocadherin alpha 9)
- Tbx5 (T-box 5)
- Smarcd3 (SWI/SNF related BAF chromatin remodeling complex subunit D3)
- Wnt11 (WNT family member 11)
- Tgfbr1 (transforming growth factor, beta receptor I)
- Smad4 (SMAD family member 4)
- Ap2b1 (adaptor-related protein complex 2, beta 1 subunit)
- Rbm15 (RNA binding motif protein 15)
- Zfpm2 (zinc finger protein, multitype 2)
- Nsd2 (nuclear receptor binding SET domain protein 2)
- Mir19b-1 (microRNA 19b-1)
- Rbpj (recombination signal binding protein for immunoglobulin kappa J region)
- Tnni1 (troponin I, skeletal, slow 1)
- Tgfb2 (transforming growth factor, beta 2)
- Myl3 (myosin, light polypeptide 3)
- Trip11 (thyroid hormone receptor interactor 11)
- Ly6e (lymphocyte antigen 6 family member E)
- Foxc1 (forkhead box C1)
- Rxra (retinoid X receptor alpha)
- Mesp1 (mesoderm posterior 1)
- Fgfrl1 (fibroblast growth factor receptor-like 1)
- Nfatc1 (nuclear factor of activated T cells, cytoplasmic, calcineurin dependent 1)
- Zfpm1 (zinc finger protein, multitype 1)
- Mir92-1 (microRNA 92-1)
- Fzd2 (frizzled class receptor 2)
- Npy5r (neuropeptide Y receptor Y5)
- Hectd1 (HECT domain E3 ubiquitin protein ligase 1)
- Eng (endoglin)
- Gata4 (GATA binding protein 4)
- Mef2c (myocyte enhancer factor 2C)
- Sox4 (SRY (sex determining region Y)-box 4)
- Acvr1 (activin A receptor, type 1)
- Bmpr1a (bone morphogenetic protein receptor, type 1A)
- Cntrl (centriolin)
- Ube4b (ubiquitination factor E4B)
- Ryr2 (ryanodine receptor 2, cardiac)
- Pde2a (phosphodiesterase 2A, cGMP-stimulated)

Identifier: GO:0003231
Parent terms: is a cardiac chamber development
Child terms with annotated genes: cardiac ventricle morphogenesis (83); ventricular septum development (88)
